GO term: protein-macromolecule adaptor activity (part 2 of 2)
Species: Homo sapiens
Database: Gene Ontology annotations
Description: An adaptor activity that brings together two or more macromolecules in contact, permitting those molecules to function in a coordinated way. The adaptor can bring together two proteins, or a protein and another macromolecule such as a lipid or a nucleic acid.
Identifier: GO:0030674
Synonyms: protein binding, bridging
Parent terms: is a molecular adaptor activity
Child terms with annotated genes: guanyl-nucleotide exchange factor adaptor activity (1); soluble NSF attachment protein activity (3); SNAP receptor activity (38); cytoskeletal adaptor activity (35); signaling adaptor activity (147); protein-membrane adaptor activity (77); ubiquitin-like protein reader activity (25); cargo adaptor activity (30); chromatin-protein adaptor activity (153); kinetochore adaptor activity (3); protein-RNA adaptor activity (40); molecular condensate scaffold activity (60); enzyme-substrate adaptor activity (202); autophagy cargo adaptor activity (4)
Aspect: molecular function
Further genes annotated only to more specific terms: 723
Evidence codes: EXP inferred from experiment; HDA high-throughput direct assay; IBA biological aspect of ancestor; IDA direct assay; IEA electronic annotation; IGI genetic interaction; IMP mutant phenotype; IPI physical interaction; ISS sequence or structural similarity; NAS non-traceable author statement; TAS traceable author statement

Genes annotated directly, continued:
- PAK4: enables, IMP (has input RHOU; has input PXN) PMID:26598620
- PARD6A: enables, IPI with CRB3 PMID:14718572
- PCM1: enables, IDA (part of protein-containing complex localization to centriolar satellite; occurs in centriolar satellite; has input CSTPP1; directly positively regulates protein-macromolecule adaptor activity) PMID:34782749
- PDCD6: enables, IMP PMID:19520058
- PEX14: enables, IDA (part of protein import into peroxisome matrix, docking; has input PEX5; directly positively regulates transmembrane protein transporter activity) PMID:11438541; IDA (part of protein import into peroxisome matrix, docking; has input PEX5) PMID:11438541; IDA (has input PEX5; directly positively regulates transmembrane protein transporter activity) PMID:24235149; IDA PMID:24235149; 3 more
- POLD3: enables, IPI with PCNA PMID:11595739
- POLDIP2: enables, IDA PMID:12522211
- PPP1R21: enables, IDA (part of regulation of intracellular mRNA localization; occurs in early endosome membrane; has input CRYZL1; has input GATD1; has input TBCK) PMID:37267906
- PPP1R3C: enables, EXP PMID:18070875
- PPP2R3A: enables, IDA (has input NKD1) PMID:15687260
- PPP4R2: enables, IMP PMID:20154705
- PPTC7: enables, IDA (part of negative regulation of mitophagy; occurs in mitochondrial outer membrane; has input BNIP3L; has input BNIP3; has input FBXL4) PMID:38992176
- PRPF31: enables, IDA PMID:20118938; IBA
- PRPF6: enables, IDA PMID:20118938
- PSMC6: enables, NAS PMID:11590019
- PYCARD: enables, IDA (has input CASP1) PMID:17349957
- RAB11FIP3: enables, IDA (has input ARF6; has input RAB11A; has input EXOC7; directly positively regulates protein-macromolecule adaptor activity) PMID:16148947; IMP (part of vesicle-mediated transport; part of endocytic recycling; occurs in endocytic vesicle membrane; has input RAB11A; has input DYNC1LI1) PMID:20026645; IMP (part of Golgi to plasma membrane protein transport; part of positive regulation of cilium assembly; part of protein localization to cilium; occurs in Golgi membrane; occurs in trans-Golgi network membrane) PMID:25673879; IDA (has input RAB8A) PMID:26258637
- RACGAP1: enables, IDA (has input KIF23) PMID:11782313
- RAD50: enables, IDA PMID:12152085
- RAD54B: enables, IDA (part of negative regulation of signal transduction by p53 class mediator; occurs in nucleoplasm; has input MDM4; has input MDM2) PMID:25384516
- RANBP2: enables, IPI with nuclear pore, NXF1, NXT1 PMID:14729961
- RBM33 (RNA binding motif protein 33): enables, IDA (has input ALKBH5; has input RBM33) PMID:37257451
- REV1: enables, IDA PMID:23143872
- RHOU: enables, IMP (has input PXN) PMID:26598620
- RPTOR: enables, IDA PMID:12150926; IDA (has input MTOR; has input RRAGA) PMID:37541260; IBA
- RUFY1: enables, EXP PMID:11877430; EXP PMID:20534812
- SART3: enables, IDA (part of regulation of RNA metabolic process; occurs in nucleus; has input TUT1; has input USP15; directly positively regulates deubiquitinase activity) PMID:32839293
- SH2D1A: enables, IDA (part of natural killer cell activation; has input FYN; has input CD244; directly positively regulates protein tyrosine kinase activity) PMID:15713798
- SH2D1B: enables, TAS PMID:16425036
- SIKE1: enables, IDA PMID:30622739
- SLC9A1 (solute carrier family 9 member A1): enables, TAS PMID:17565280
- SLMAP: enables, IDA PMID:29063833; IDA PMID:30622739
- SMDT1: enables, IDA (has input MCU; has input MICU1) PMID:32494073; IDA (has input MCU; has input MICU1) PMID:32762847
- SMIM26: enables, IDA PMID:40578345; IDA PMID:41991342
- SNX27: enables, IDA PMID:21602791; IBA
- SPACA6: enables, IDA (part of sperm-egg recognition; occurs in spermatocyte; occurs in plasma membrane; has input TMEM81; has input IZUMO1) PMID:39423812
- SPOCD1: enables, ISS; IBA
- SQSTM1: enables, IDA PMID:26344566; IDA (part of macroautophagy; part of protein catabolic process; part of protein targeting to vacuole involved in autophagy; has input AIM2) PMID:27498865; IDA (part of macroautophagy; part of protein catabolic process; part of protein targeting to vacuole involved in autophagy; occurs in autophagosome; has input NLRP3) PMID:30612879; IDA PMID:31857589; 8 more
- SRRT (serrate, RNA effector molecule): enables, IDA (has input nuclear cap binding complex; has input ZC3H18) PMID:28297668; IBA
- ST13: enables, TAS PMID:8721986
- STEEP1: enables, IDA (part of endoplasmic reticulum membrane organization; occurs in endoplasmic reticulum membrane; has input STING1; has input PIK3C3; directly positively regulates cargo adaptor activity) PMID:32690950; IDA (has input STING1; has input PIK3C3) PMID:37832545
- STRIP1: enables, IDA PMID:30622739; IDA PMID:33633399; IBA
- STRN3 (striatin 3): enables, IDA PMID:30622739; IBA
- STRN4: enables, IDA PMID:32640226; IBA
- STUB1: enables, TAS PMID:16307917
- STXBP2: enables, IDA (has input STX11; has input VAMP8; has input SNAP23; part of SNARE complex assembly; part of cytotoxic T cell degranulation) PMID:28265073
- TASOR: enables, IDA (part of transposable element silencing by heterochromatin formation; part of negative regulation of gene expression, epigenetic) PMID:33009411
- TASOR2: enables, IDA (has input MPHOSPH8; has input PPHLN1; part of negative regulation of gene expression, epigenetic; part of negative regulation of type I interferon production; occurs in chromatin) PMID:39013473
- TAX1BP1 (Tax1 binding protein 1): enables, IDA (part of negative regulation of cytoplasmic pattern recognition receptor signaling pathway; occurs in mitochondrion; has input MAVS; has input ITCH) PMID:27736772; IDA (part of negative regulation of toll-like receptor 4 signaling pathway; part of protein localization to phagocytic vesicle; occurs in cytoplasm; has input TICAM1; has input MAP1LC3A) PMID:28898289
- TCAP: enables, IDA PMID:15582318; IBA
- TCOF1 (treacle ribosome biogenesis factor 1): enables, IDA PMID:26399832
- TIMM29: enables, IDA (has input TIMM10B; has input TOMM40) PMID:27554484
- TIRAP: enables, IDA (part of toll-like receptor TLR1:TLR2 signaling pathway) PMID:17322885; NAS PMID:19509286
- TJP2: enables, IDA (occurs in intestinal epithelial cell; has input F11R; has input AFDN) PMID:23885123
- TMA16: enables, IDA PMID:32669547
- TMEM70: enables, IDA PMID:32275929; IDA (part of mitochondrial proton-transporting ATP synthase complex assembly; occurs in mitochondrial inner membrane) PMID:32275929
- TMEM81: enables, IDA (part of sperm-egg recognition; occurs in spermatocyte; occurs in plasma membrane; has input IZUMO1; has input SPACA6) PMID:39423812; IBA
- TNRC6A: enables, HDA (directly positively regulates RNA endonuclease activity) PMID:22681889
- TOMM70: enables, IDA (occurs in mitochondrial membrane; has input MAVS; directly positively regulates signaling adaptor activity) PMID:20628368
- TPGS1: enables, IDA (part of microtubule cytoskeleton organization; occurs in microtubule; has input TTLL1; directly positively regulates tubulin-glutamic acid ligase activity) PMID:34782749
- TPGS2: enables, IDA (part of microtubule cytoskeleton organization; occurs in microtubule; has input TTLL1; directly positively regulates tubulin-glutamic acid ligase activity) PMID:34782749
- TRADD: enables, IDA (part of tumor necrosis factor-mediated signaling pathway; occurs in cytoplasmic side of plasma membrane) PMID:7758105; IDA (directly positively regulates protein-macromolecule adaptor activity) PMID:7758105
- TRAF1: enables, IDA (has input TRAF2) PMID:20385093
- TRAF2: enables, IPI with TRAF2 PMID:20447407; IDA (part of T cell activation; part of CD27 signaling pathway; has input PTPN6; directly positively regulates protein tyrosine phosphatase activity) PMID:38354704; IDA (part of non-canonical NF-kappaB signal transduction; occurs in cytoplasmic side of plasma membrane) PMID:8565075; IEA
- TRAF3IP3: enables, IDA (part of cytoplasmic pattern recognition receptor signaling pathway; occurs in mitochondrial outer membrane) PMID:31390091
- TRAF6: enables, IDA PMID:18758450
- TRDN: enables, ISS; IBA
- TRIM11: enables, IDA (has input AIM2; has input SQSTM1) PMID:27498865
- TRIM17: enables, IPI with ULK1, EXOC8 PMID:25127057
- TRIM22: enables, IPI with ULK1, BECN1 PMID:25127057
- TRIM32 (tripartite motif containing 32): enables, IDA (part of negative regulation of toll-like receptor 4 signaling pathway; has input TAX1BP1; has input TICAM1) PMID:28898289
- TRIM5: enables, IPI with ULK1, BECN1 PMID:25127057
- TRIM6: enables, IPI with ULK1, BECN1 PMID:25127057
- TTC1 (tetratricopeptide repeat domain 1): enables, IDA (occurs in cytoplasm; has input GNA14; has input RAF1) PMID:22711498; IDA (occurs in cytoplasm) PMID:22711498
- TULP3 (TUB like protein 3): enables, IDA (has input GPR161; has input intraciliary transport particle A; part of protein localization to non-motile cilium) PMID:20889716; IDA (has input GPR161; has input intraciliary transport particle A; part of protein localization to non-motile cilium) PMID:36775821; IEA
- TYROBP: enables, IDA (occurs in plasma membrane; has input SYK; directly positively regulates protein tyrosine kinase activity) PMID:23459077; IDA (part of cellular response to amyloid-beta; occurs in plasma membrane; has input SYK; directly positively regulates protein tyrosine kinase activity) PMID:23459077; IDA (occurs in plasma membrane) PMID:23459077; ISS (part of T cell activation via T cell receptor contact with antigen bound to MHC molecule on antigen presenting cell)
- UBL7: enables, IDA (part of antiviral innate immune response; occurs in cytoplasm; has input TRIM21; has input MAVS) PMID:36943869
- ULK4: enables, IDA (has input GLI2; has input STK36; part of positive regulation of smoothened signaling pathway; occurs in ciliary tip) PMID:38096226; IEA
- WARS1: enables, IDA (has input PRKDC; has input PARP1) PMID:22504299
- WDR73: enables, IDA (has input INTS9; has input INTS11) PMID:39032489
- WIPI1: enables, IDA (part of autophagosome assembly; occurs in phagophore assembly site; directly positively regulates lipid transfer activity) PMID:28561066; IBA
- XK: enables, IMP (has input VPS13A; occurs in endoplasmic reticulum membrane) PMID:32845802; IBA
- XRCC4: enables, IMP (part of double-strand break repair via nonhomologous end joining; part of DNA double-strand break attachment to nuclear envelope; occurs in site of double-strand break; has input IFFO1; directly positively regulates cytoskeletal adaptor activity) PMID:31548606
- ZC3H18: enables, IDA (has input nuclear cap binding complex; has input nuclear exosome targeting complex) PMID:28297668
- ZNF432: enables, IDA (has input PARP1) PMID:37823600

Genes annotated directly: enables, IBA (98):
- AAAS (aladin WD repeat nucleoporin)
- APBB1IP (amyloid beta precursor protein binding family B member 1 interacting protein)
- ARPC5 (actin related protein 2/3 complex subunit 5)
- ARPC5L (actin related protein 2/3 complex subunit 5 like)
- BAIAP2 (BAR/IMD domain containing adaptor protein 2)
- BAIAP2L1 (BAR/IMD domain containing adaptor protein 2 like 1)
- BAIAP2L2 (BAR/IMD domain containing adaptor protein 2 like 2)
- BECN2 (beclin 2)
- CD2AP (CD2 associated protein)
- CEP55 (centrosomal protein 55)
- CLNK (cytokine dependent hematopoietic cell linker)
- CNKSR2 (connector enhancer of kinase suppressor of Ras 2)
- CNKSR3 (CNKSR family member 3)
- COMMD1 (copper metabolism domain containing 1)
- COX7A1 (cytochrome c oxidase subunit 7A1)
- COX7A2 (cytochrome c oxidase subunit 7A2)
- COX7A2P2 (cytochrome c oxidase subunit 7A2 pseudogene 2)
- DBNL (drebrin like)
- DTL (denticleless E3 ubiquitin protein ligase adapter)
- EHD1 (EH domain containing 1)
- EHD2 (EH domain containing 2)
- EHD3 (EH domain containing 3)
- ELOC (elongin C)
- EPC1 (enhancer of polycomb 1)
- EPC2 (enhancer of polycomb 2)
- EPS15 (epidermal growth factor receptor pathway substrate 15)
- EPS15L1 (epidermal growth factor receptor pathway substrate 15 like 1)
- ERG28 (ergosterol biosynthesis 28 homolog)
- FGA (fibrinogen alpha chain)
- GID8 (GID complex subunit 8 homolog)
- GOLGA5 (golgin A5)
- GRB7 (growth factor receptor bound protein 7)
- ILK (integrin linked kinase)
- INTS6L (integrator complex subunit 6 like)
- IPCEF1 (interaction protein for cytohesin exchange factors 1)
- ITSN1 (intersectin 1)
- ITSN2 (intersectin 2)
- LCP1 (lymphocyte cytosolic protein 1)
- LCP2 (lymphocyte cytosolic protein 2)
- LIN7A (lin-7 cell polarity scaffold A)
- LIN7B (lin-7 cell polarity scaffold B)
- LIN7C (lin-7 cell polarity scaffold C)
- MNAT1 (MNAT1 component of CDK activating kinase)
- MNMIP1 (manchette microtubule inner protein 1)
- NDC1 (NDC1 transmembrane nucleoporin)
- NIPSNAP3A (nipsnap homolog 3A)
- NIPSNAP3B (nipsnap homolog 3B)
- NOSTRIN (nitric oxide synthase trafficking)
- ORC4 (origin recognition complex subunit 4)
- PATL1 (PAT1 homolog 1, processing body mRNA decay factor)
- PATL2 (PAT1 homolog 2)
- PDZD11 (PDZ domain containing 11)
- PEX3 (peroxisomal biogenesis factor 3)
- PEX5 (peroxisomal biogenesis factor 5)
- PEX5L (peroxisomal biogenesis factor 5 like)
- PFDN2 (prefoldin subunit 2)
- PHAX (phosphorylated adaptor for RNA export)
- PLS1 (plastin 1)
- PLS3 (plastin 3)
- RAD52 (RAD52 DNA repair protein)
- RANBP10 (RAN binding protein 10)
- RANBP9 (RAN binding protein 9)
- RAPH1 (Ras association (RalGDS/AF-6) and pleckstrin homology domains 1)
- REPS1 (RALBP1 associated Eps domain containing 1)
- REPS2 (RALBP1 associated Eps domain containing 2)
- RIMBP2 (RIMS binding protein 2)
- SAGE1 (sarcoma antigen 1)
- SAGE2P (sarcoma antigen 2, pseudogene)
- SH2D2A (SH2 domain containing 2A)
- SH2D4A (SH2 domain containing 4A)
- SH2D4B (SH2 domain containing 4B)
- SH2D6 (SH2 domain containing 6)
- SH2D7 (SH2 domain containing 7)
- SH3BGR (SH3 domain binding glutamate rich protein)
- SH3BGRL2 (SH3 domain binding glutamate rich protein like 2)
- SH3D19 (SH3 domain containing 19)
- SH3GL1 (SH3 domain containing GRB2 like 1, endophilin A2)
- SH3GL2 (SH3 domain containing GRB2 like 2, endophilin A1)
- SH3GL3 (SH3 domain containing GRB2 like 3, endophilin A3)
- SH3GLB1 (SH3 domain containing GRB2 like, endophilin B1)
- SH3GLB2 (SH3 domain containing GRB2 like, endophilin B2)
- SH3KBP1 (SH3 domain containing kinase binding protein 1)
- SNX17 (sorting nexin 17)
- SNX31 (sorting nexin 31)
- SORBS2 (sorbin and SH3 domain containing 2)
- SORBS3 (sorbin and SH3 domain containing 3)
- SPRYD3 (SPRY domain containing 3)
- STRIP2 (striatin interacting protein 2)
- STRN (striatin)
- TCHH (trichohyalin)
- THOC5 (THO complex subunit 5)
- TMED8 (transmembrane p24 trafficking protein family member 8)
- VBP1 (VHL binding protein 1)
- VPS11 (VPS11 core subunit of CORVET and HOPS complexes)
- VPS18 (VPS18 core subunit of CORVET and HOPS complexes)
- WDR45 (WD repeat domain 45)
- WDR45B (WD repeat domain 45B)
- WIPI2 (WD repeat domain, phosphoinositide interacting 2)

Genes annotated directly: enables, ISS; IEA (5):
AXIN1, CBX5, FREY1, NEFL, SLC35D3

Genes annotated directly: enables, ISS (5):
- ANK3 (ankyrin 3)
- DCAF7 (DDB1 and CUL4 associated factor 7)
- NEFH (neurofilament heavy chain)
- SERINC1 (serine incorporator 1)
- UBXN8 (UBX domain protein 8)

Genes annotated directly: enables, IEA (26):
CACHD1, CAV1, CAV2, CRK, DDX20, DVL2, DVL3, FRMD4A, FSCN1, FSCN2, FSCN3, GRB10, IRS2, JCHAIN, KGD4, MAPRE2, MIS18A, NLRP12, RAB3A, RAPGEF4, RAPSN, SHARPIN, SNAPIN, STAP1, STX1A,
SUFU

Genes annotated directly: enables, IBA; IEA (4):
- GRB14 (growth factor receptor bound protein 14)
- HSH2D (hematopoietic SH2 domain containing)
- MCUR1 (mitochondrial calcium uniporter regulator 1)
- PLIN1 (perilipin 1)

Complexes and other annotated entities (1):
- Mitochondrial complex I intermediate assembly (MCIA) complex: enables, NAS PMID:32320651
